Organism: Homo sapiens
Source: Harmonizome dataset HPO Gene-Disease Associations
Set type: phenotype
Association: gene-phenotype associations by mapping disease genes to disease phenotypes
Measurement: association by data aggregation

Genes (88):
- ADAMTSL4 (ADAMTS like 4)
- AIPL1 (AIP like 1 HSP90 co-chaperone)
- ANKRD11 (ankyrin repeat domain 11)
- ANTXR1 (ANTXR cell adhesion molecule 1)
- ARL6 (ARF like GTPase 6)
- BAZ1B (bromodomain adjacent to zinc finger domain 1B)
- BBS1 (Bardet-Biedl syndrome 1)
- BBS10 (Bardet-Biedl syndrome 10)
- BBS12 (Bardet-Biedl syndrome 12)
- BBS2 (Bardet-Biedl syndrome 2)
- BBS4 (Bardet-Biedl syndrome 4)
- BBS5 (Bardet-Biedl syndrome 5)
- BBS7 (Bardet-Biedl syndrome 7)
- BBS9 (Bardet-Biedl syndrome 9)
- BRCA2 (BRCA2 DNA repair associated)
- BRIP1 (BRCA1 interacting DNA helicase 1)
- CACNA1F (calcium voltage-gated channel subunit alpha1 F)
- CC2D2A (coiled-coil and C2 domain containing 2A)
- CEP290 (centrosomal protein 290)
- CHMP1A (charged multivesicular body protein 1A)
- CHRDL1 (chordin like 1)
- CLDN16 (claudin 16)
- CLIP2 (CAP-Gly domain containing linker protein 2)
- CLRN1 (clarin 1)
- COL11A1 (collagen type XI alpha 1 chain)
- COL3A1 (collagen type III alpha 1 chain)
- COL9A1 (collagen type IX alpha 1 chain)
- COL9A2 (collagen type IX alpha 2 chain)
- COL9A3 (collagen type IX alpha 3 chain)
- CRB1 (crumbs cell polarity complex component 1)
- CRX (cone-rod homeobox)
- ELN (elastin)
- ERCC4 (ERCC excision repair 4, endonuclease catalytic subunit)
- FANCA (FA complementation group A)
- FANCB (FA complementation group B)
- FANCC (FA complementation group C)
- FANCD2 (FA complementation group D2)
- FANCE (FA complementation group E)
- FANCF (FA complementation group F)
- FANCG (FA complementation group G)
- FANCI (FA complementation group I)
- FANCL (FA complementation group L)
- FANCM (FA complementation group M)
- FBN1 (fibrillin 1)
- GNPTAB (N-acetylglucosamine-1-phosphate transferase subunits alpha and beta)
- GPR143 (G protein-coupled receptor 143)
- GTF2I (general transcription factor IIi)
- GTF2IRD1 (GTF2I repeat domain containing 1)
- GUCY2D (guanylate cyclase 2D, retinal)
- HARS1 (histidyl-tRNA synthetase 1)
- IFT27 (intraflagellar transport 27)
- KCNV2 (potassium voltage-gated channel modifier subfamily V member 2)
- KERA (keratocan)
- LIMK1 (LIM domain kinase 1)
- LMX1B (LIM homeobox transcription factor 1 beta)
- LZTFL1 (leucine zipper transcription factor like 1)
- MBD5 (methyl-CpG binding domain protein 5)
- MBTPS2 (membrane bound transcription factor peptidase, site 2)
- MIR184 (microRNA 184)
- MKKS (MKKS centrosomal shuttling protein)
- MKS1 (MKS transition zone complex subunit 1)
- MT-TS2 (mitochondrially encoded tRNA serine 2 (AGU/C))
- NIPBL (NIPBL cohesin loading factor)
- PALB2 (partner and localizer of BRCA2)
- PCYT1A (phosphate cytidylyltransferase 1A, choline)
- PIEZO2 (piezo type mechanosensitive ion channel component 2)
- PLOD1 (procollagen-lysine,2-oxoglutarate 5-dioxygenase 1)
- PRDM5 (PR/SET domain 5)
- RAD51C (RAD51 paralog C)
- RFC2 (replication factor C subunit 2)
- RPE65 (retinoid isomerohydrolase RPE65)
- RPGRIP1 (RPGR interacting protein 1)
- SLC2A10 (solute carrier family 2 member 10)
- SLX4 (SLX4 structure-specific endonuclease subunit)
- SMARCAL1 (SNF2 related chromatin remodeling annealing helicase 1)
- TBC1D7 (TBC1 domain family member 7)
- TBCE (tubulin folding cofactor E)
- TBL2 (transducin beta like 2)
- TCF4 (transcription factor 4)
- TEAD1 (TEA domain transcription factor 1)
- TRIM32 (tripartite motif containing 32)
- TRIM37 (tripartite motif containing 37)
- TTC8 (tetratricopeptide repeat domain 8)
- TYR (tyrosinase)
- UBE3B (ubiquitin protein ligase E3B)
- VSX1 (visual system homeobox 1)
- WDPCP (WD repeat containing planar cell polarity effector)
- ZNF469 (zinc finger protein 469)

Gene list: abnormality of the curvature of the cornea
Link: http://compbio.charite.de/hpoweb/showterm?id=HP:0100691
